Organism: Homo sapiens
Source: miEAA, NPInter mature

microRNAs (2):
- hsa-miR-212-5p
- hsa-miR-224-5p

microRNA set: AC069155.1
